Set: MAP2K3
Organism: Homo sapiens
Source: Harmonizome dataset KEA Substrates of Kinases
Set type: kinase
Association: substrate-kinase associations from low-throughput or high-throughput phosphoproteomics data
Measurement: association by data aggregation
mitogen-activated protein kinase kinase 3. The protein encoded by this gene is a dual specificity protein kinase that belongs to the MAP kinase kinase family. This kinase is activated by mitogenic and environmental stress, and participates in the MAP kinase-mediated signaling cascade. It phosphorylates and thus activates MAPK14/p38-MAPK. This kinase can be activated by insulin, and is necessary for the expression of glucose transporter. Expression of RAS oncogene is found to result in the accumulation of the active form of this kinase, which thus leads to the constitutive activation of MAPK14, and confers oncogenic transformation of primary cells. The inhibition of this kinase is involved in the pathogenesis of Yersina pseudotuberculosis. Multiple alternatively spliced transcript variants that encode distinct isoforms have been reported for this gene. [provided by RefSeq, Jul 2008] (NCBI Entrez Gene Database, 5606)
Link: http://www.ncbi.nlm.nih.gov/gene/5606

Genes (6):
DYRK1B MAP2K3 MAP3K3 MAPK12 MAPK14 MAPK3
